Organism: Homo sapiens
Source: DisGeNET, curated associations
Class: Disease or Syndrome

Associated genes (13):
- G6PD (glucose-6-phosphate dehydrogenase): score 0.60; CTD, GENOMICS_ENGLAND; 4 papers
- TPI1 (triosephosphate isomerase 1): score 0.48; CTD; 1 papers
- SLC4A1 (solute carrier family 4 member 1 (Diego blood group)): score 0.45; CTD; 1 papers
- GCLC (glutamate-cysteine ligase catalytic subunit): score 0.43; CTD; 1 papers
- COL4A1 (collagen type IV alpha 1 chain): score 0.42; CTD; 1 papers
- HMOX1 (heme oxygenase 1): score 0.40; CTD; 1 papers
- ITPA (inosine triphosphatase): score 0.40; CTD; 1 papers
- SPTB (spectrin beta, erythrocytic): score 0.40; CTD; 1 papers
- GPI (glucose-6-phosphate isomerase): score 0.39; CTD; 1 papers
- EPO (erythropoietin): score 0.33; CTD; 3 papers
- GSR (glutathione-disulfide reductase): score 0.30; CTD; 1 papers
- IFNA2 (interferon alpha 2): score 0.30; CTD; 3 papers
- EIF2AK1 (eukaryotic translation initiation factor 2 alpha kinase 1): score 0.30; CTD; 1 papers

Disease: Anemia, Hemolytic
UMLS: C0002878
